Organism: Homo sapiens
Source: Harmonizome dataset DisGeNET Gene-Disease Associations
Set type: disease
Association: gene-disease associations curated from genetic association studies
Measurement: genetic association by data aggregation from genome-wide association and other genetic association studies

Genes (77):
SELP, IL1B, TIMELESS, STAT4, ARHGEF5, CXCR3, FCGR2B, TNFRSF1B, IL12A, TLR4, MPO, AGTR1, TLR9, IFNA1, NOX4, IL17A, IL4, CCR4, MTAP, PRTN3, STAT3, ICAM1, IL10, PIK3CG, SH2B2,
DNASE1, GABPA, HAVCR1, ADA, RBM45, NLRP3, CD4, C4A, DNAH11, KEAP1, NOD2, RORC, INTS4, BAP1, WNT3, STMN1, TP53, PLA2G2A, ERAP1, HLA-DPA1, HLA-DPB1, SSB, PTPN22, KLRC4, HLA-DRB1,
PLA2G10, CCR1, IFNG, CCL2, MEFV, TREX1, AGT, RPS19, CDKN2A, IFNA13, NFE2L2, HLA-B, FAS, IL2, CTLA4, SIRT1, TNFRSF1A, FCGR2A, LAG3, TPI1, IL6, UBAC2, HMOX1, TNF, CYP1A1,
IL23R, KLK3

Gene list: Pleurisy
A pleural disease that is characterized by inflammation of the pleura, the lining of the pleural cavity surrounding the lungs. (Human Disease Ontology, DOID_10247)
Link: https://www.disgenet.org/browser/0/1/0/C0032231
